Organism: Drosophila melanogaster
Source: Gene Ontology annotations
Aspect: biological process
Evidence codes: IMP mutant phenotype

Genes annotated directly (2):
- par-6 (par-6): involved in, IMP PMID:17726059
- Cdc42 (Cell division cycle 42): involved in, IMP PMID:17726059

GO term: establishment of neuroblast polarity
The specification and formation of the apicobasal polarity of a neuroblast cell, a progenitor of the central nervous system.
Identifier: GO:0045200
Synonyms: establishment of neuroblast cell polarity
Parent terms: is a establishment of cell polarity; is a establishment or maintenance of neuroblast polarity
